Organism: Homo sapiens
Source: Orphanet rare diseases and associated genes

Associated genes (1):
- GYS1 (glycogen synthase 1): disease-causing germline mutation(s)

Disease: Glycogen storage disease due to muscle and heart glycogen synthase deficiency
Glycogen storage disease due to muscle and heart glycogen synthase deficiency is characterised by muscle and heart glycogen deficiency. It has been described in three siblings (two brothers and their younger sister). The older brother died at 10.5 years of age as a result of sudden cardiac arrest and the younger brother presented with hypertrophic cardiomyopathy, abnormal heart rate and blood pressure during exercise, and muscle fatigability. The sister showed no symptoms but a lack of glycogen was identified through muscle biopsy. The syndrome is caused by homozygous missense mutations in the gene encoding muscle glycogen synthase.
Identifier: ORPHA:137625
Parent terms: is a Glycogen storage disease with hypertrophic cardiomyopathy; is a Glycogen storage disease due to glycogen synthase deficiency
